# Atranorin

Organism: Homo sapiens
Source: DSigDB
Evidence: PubChem bioassay activity

Targets (2):
- CYP3A4 (cytochrome P450 family 3 subfamily A member 4): Potency 12.5893 uM
- TDP1 (tyrosyl-DNA phosphodiesterase 1): Potency 4.1095 uM; Potency 5.8048 uM
